ZRANB2 K562
Homo sapiens, ENCODE eCLIP, as collected in the RBP Gene Set Collection v1.0

Content: genes whose RNA carries reproducible eCLIP peaks of the protein in the named cell line

Bound RNAs (139):
- ABL1 (ABL proto-oncogene 1, non-receptor tyrosine kinase)
- ACTB (actin beta)
- ADAMTS14 (ADAM metallopeptidase with thrombospondin type 1 motif 14)
- AFMID (arylformamidase)
- AGRN (agrin)
- ANP32A (acidic nuclear phosphoprotein 32 family member A)
- ARFGAP1 (ARF GTPase activating protein 1)
- ARHGAP12 (Rho GTPase activating protein 12)
- ARHGEF10 (Rho guanine nucleotide exchange factor 10)
- ARL15 (ARF like GTPase 15)
- ATF7IP2 (activating transcription factor 7 interacting protein 2)
- ATP11A (ATPase phospholipid transporting 11A)
- ATP5F1A (ATP synthase F1 subunit alpha)
- BRD9 (bromodomain containing 9)
- CAPN15 (calpain 15)
- CAPRIN1 (cell cycle associated protein 1)
- CBFA2T3 (CBFA2/RUNX1 partner transcriptional co-repressor 3)
- CCAR1 (cell division cycle and apoptosis regulator 1)
- CCNL2 (cyclin L2)
- CDC45 (cell division cycle 45)
- CDCA8 (cell division cycle associated 8)
- CEP57 (centrosomal protein 57)
- CHD8 (chromodomain helicase DNA binding protein 8)
- CHTF18 (chromosome transmission fidelity factor 18)
- CNOT6 (CCR4-NOT transcription complex subunit 6)
- COCH (cochlin)
- COQ8A (coenzyme Q8A)
- CPSF6 (cleavage and polyadenylation specific factor 6)
- CTNNB1 (catenin beta 1)
- DANCR (differentiation antagonizing non-protein coding RNA)
- DDX17 (DEAD-box helicase 17)
- DGCR8 (DGCR8 microprocessor complex subunit)
- EDEM1 (ER degradation enhancing alpha-mannosidase like protein 1)
- EGFL7 (EGF like domain multiple 7)
- EIF4A2 (eukaryotic translation initiation factor 4A2)
- ENY2 (ENY2 transcription and export complex 2 subunit)
- FAM178B (family with sequence similarity 178 member B)
- FLCN (folliculin)
- FUBP1 (far upstream element binding protein 1)
- FUS (FUS DNA/RNA binding protein)
- GAK (cyclin G associated kinase)
- GAS5 (growth arrest specific 5)
- GOLGA2 (golgin A2)
- GPI (glucose-6-phosphate isomerase)
- GS1-600G8.3 (unknown transcript)
- H2AC6 (H2A clustered histone 6)
- H4C2 (H4 clustered histone 2)
- H4C4 (H4 clustered histone 4)
- H4C8 (H4 clustered histone 8)
- HNRNPA2B1 (heterogeneous nuclear ribonucleoprotein A2/B1)
- HNRNPA3 (heterogeneous nuclear ribonucleoprotein A3)
- HNRNPH1 (heterogeneous nuclear ribonucleoprotein H1)
- HSPA8 (heat shock protein family A (Hsp70) member 8)
- IFRD1 (interferon related developmental regulator 1)
- IGF2BP2 (insulin like growth factor 2 mRNA binding protein 2)
- IKZF1 (IKAROS family zinc finger 1)
- KBTBD11-OT1 (KBTBD11 overlapping transcript 1)
- LENG8 (leukocyte receptor cluster member 8)
- LRP8 (LDL receptor related protein 8)
- MALAT1 (metastasis associated lung adenocarcinoma transcript 1)
- MAN2A2 (mannosidase alpha class 2A member 2)
- MAP4K4 (mitogen-activated protein kinase kinase kinase kinase 4)
- MAPK12 (mitogen-activated protein kinase 12)
- MAZ (MYC associated zinc finger protein)
- MBTPS1 (membrane bound transcription factor peptidase, site 1)
- MIR1306 (microRNA 1306)
- MIR3667HG (MIR3667 host gene)
- MIR4435-2HG (MIR4435-2 host gene)
- MIR4449 (microRNA 4449)
- MLXIP (MLX interacting protein)
- MUC4 (mucin 4, cell surface associated)
- NEAT1 (nuclear paraspeckle assembly transcript 1)
- NUP210 (nucleoporin 210)
- OAZ1 (ornithine decarboxylase antizyme 1)
- OGT (O-linked N-acetylglucosamine (GlcNAc) transferase)
- PAN3 (poly(A) specific ribonuclease subunit PAN3)
- PDIA6 (protein disulfide isomerase family A member 6)
- PDZD8 (PDZ domain containing 8)
- PFKL (phosphofructokinase, liver type)
- PGGHG (protein-glucosylgalactosylhydroxylysine glucosidase)
- PLEKHB2 (pleckstrin homology domain containing B2)
- PROSER2-AS1 (PROSER2 antisense RNA 1)
- PTBP1 (polypyrimidine tract binding protein 1)
- RBM14 (RNA binding motif protein 14)
- RBM14-RBM4 (RBM14-RBM4 readthrough)
- RIF1 (replication timing regulatory factor 1)
- RIPOR3 (RIPOR family member 3)
- RNF213 (ring finger protein 213)
- RNU6-9 (RNA, U6 small nuclear 9)
- ROR2 (ROR family WNT receptor 2)
- RPL37 (ribosomal protein L37)
- RPS11 (ribosomal protein S11)
- RPS20 (ribosomal protein S20)
- RPS6 (ribosomal protein S6)
- RREB1 (ras responsive element binding protein 1)
- SCARNA14 (small Cajal body-specific RNA 14)
- SCARNA17 (small Cajal body-specific RNA 17)
- SF1 (splicing factor 1)
- SHF (Src homology 2 domain containing F)
- SLC25A37 (solute carrier family 25 member 37)
- SLC47A1 (solute carrier family 47 member 1)
- SMARCD2 (SWI/SNF related BAF chromatin remodeling complex subunit D2)
- SMC6 (structural maintenance of chromosomes 6)
- SNHG16 (small nucleolar RNA host gene 16)
- SNHG22 (small nucleolar RNA host gene 22)
- SNHG32 (small nucleolar RNA host gene 32)
- SNORD1C (small nucleolar RNA, C/D box 1C)
- SNORD2 (small nucleolar RNA, C/D box 2)
- SNORD35B (small nucleolar RNA, C/D box 35B)
- SNORD48 (small nucleolar RNA, C/D box 48)
- SNORD54 (small nucleolar RNA, C/D box 54)
- SNORD72 (small nucleolar RNA, C/D box 72)
- SNORD8 (small nucleolar RNA, C/D box 8)
- SNORD98 (small nucleolar RNA, C/D box 98)
- SNRNP70 (small nuclear ribonucleoprotein U1 subunit 70)
- SRSF1 (serine and arginine rich splicing factor 1)
- SUN1 (Sad1 and UNC84 domain containing 1)
- SYNCRIP (synaptotagmin binding cytoplasmic RNA interacting protein)
- TCF25 (TCF25 ribosome quality control complex subunit)
- TCF3 (transcription factor 3)
- TELO2 (telomere maintenance 2)
- TIPIN (TIMELESS interacting protein)
- TMC6 (transmembrane channel like 6)
- TMEM33 (transmembrane protein 33)
- TNS1 (tensin 1)
- TRAF7 (TNF receptor associated factor 7)
- TXNRD2 (thioredoxin reductase 2)
- UBR4 (ubiquitin protein ligase E3 component n-recognin 4)
- UIMC1 (ubiquitin interaction motif containing 1)
- UQCRC1 (ubiquinol-cytochrome c reductase core protein 1)
- UVSSA (UV stimulated scaffold protein A)
- VEGFA (vascular endothelial growth factor A)
- WDR6 (WD repeat domain 6)
- WSB1 (WD repeat and SOCS box containing 1)
- ZBED6 (zinc finger BED-type containing 6)
- ZC3H11A (zinc finger CCCH-type containing 11A)
- ZDHHC11 (zDHHC palmitoyltransferase 11)
- ZMYND8 (zinc finger MYND-type containing 8)
- ZYX (zyxin)
